Organism: Danio rerio
Source: Gene Ontology annotations
Aspect: cellular component
Evidence codes: IBA biological aspect of ancestor; IEA electronic annotation; ISS sequence or structural similarity

Genes annotated directly (6):
- stard3 (StAR related lipid transfer domain containing 3): is active in, IBA | located in, ISS; IEA
- pip4p1a (phosphatidylinositol-4,5-bisphosphate 4-phosphatase 1a): is active in, IBA | located in, IEA
- pip4p1b (phosphatidylinositol-4,5-bisphosphate 4-phosphatase 1b): is active in, IBA | located in, IEA
- pip4p2 (phosphatidylinositol-4,5-bisphosphate 4-phosphatase 2): is active in, IBA | located in, IEA
- wdr91 (WD repeat domain 91): is active in, IBA | located in, ISS; IEA
- zgc:91968 (zgc:91968): located in, ISS

Genes annotated directly: is active in, IBA (15):
b2m b2ml baiap3 lamp1b lamp5 marchf1 mhc2d4b mhc2d8.35a1 mhc2d8.35b2 mhc2d8.46a mhc2dbb mhc2dga mhc2dhb vps36 zmp:0000001006

Genes annotated directly: located in, ISS; IEA (17):
- litaf (lipopolysaccharide induced TNF factor)
- snx14 (sorting nexin 14)
- lamtor2 (late endosomal/lysosomal adaptor, MAPK and MTOR activator 2)
- wdr81 (WD repeat domain 81)
- slc38a9 (solute carrier family 38 member 9)
- vps33b
- chmp4ba (charged multivesicular body protein 4Ba)
- vps41 (VPS41 subunit of HOPS complex)
- cyb561a3a (cytochrome b561 family, member A3a)
- arl8ba (ARF like GTPase 8Ba)
- tmem163a (transmembrane protein 163a)
- tmem106bb (transmembrane protein 106Bb)
- slc39a14 (solute carrier family 39 member 14)
- tmem163b (transmembrane protein 163b)
- vps18 (VPS18 core subunit of CORVET and HOPS complexes)
- kidins220b (kinase D interacting substrate 220b)
- lamtor3 (late endosomal/lysosomal adaptor, MAPK and MTOR activator 3)

Genes annotated directly: located in, IEA (52):
- abca5 (ATP binding cassette subfamily A member 5)
- abcb6a (ATP binding cassette subfamily B member 6 (LAN blood group) a)
- abcb6b (ATP binding cassette subfamily B member 6 (LAN blood group) b)
- abhd6a (abhydrolase domain containing 6, acylglycerol lipase a)
- abhd6b (abhydrolase domain containing 6, acylglycerol lipase b)
- ap5m1 (adaptor related protein complex 5 subunit mu 1)
- arl8a (ARF like GTPase 8A)
- arl8bb (ARF like GTPase 8Bb)
- atp13a3 (ATPase 13A3)
- chmp1b (charged multivesicular body protein 1B)
- chmp2a (charged multivesicular body protein 2A)
- chmp2bb (charged multivesicular body protein 2Bb)
- chmp3 (charged multivesicular body protein 3)
- chmp4bb (charged multivesicular body protein 4Bb)
- chmp6b (charged multivesicular body protein 6b)
- clcn3 (Cl-/H+ antiporter 3)
- clcn6 (Cl-/H+ antiporter 6)
- cyb561a3b (cytochrome b561 family, member A3b)
- dysf (dysferlin, limb girdle muscular dystrophy 2B (autosomal recessive))
- kcnk6 (potassium two pore domain channel subfamily K member 6)
- lamtor1 (late endosomal/lysosomal adaptor, MAPK and MTOR activator 1)
- litafd (LITAF domain containing)
- mapkap1 (MAPK associated protein 1)
- micall2b (mical-like 2b)
- mvb12a (multivesicular body subunit 12A)
- mvb12ba (multivesicular body subunit 12Ba)
- mvb12bb (multivesicular body subunit 12Bb)
- myof (myoferlin)
- myofl (myoferlin like)
- notch1b (notch receptor 1b)
- osbpl11 (oxysterol binding protein-like 11)
- pikfyve (phosphoinositide kinase, FYVE finger containing)
- pld1a (phospholipase D1a)
- pld3 (phospholipase D family member 3)
- si:ch211-202h22.7 (si:ch211-202h22.7)
- si:ch211-202h22.8 (si:ch211-202h22.8)
- si:ch211-202h22.9 (si:ch211-202h22.9)
- si:dkeyp-75b4.8 (si:dkeyp-75b4.8)
- slc11a2 (solute carrier family 11 member 2)
- slc30a2 (solute carrier family 30 member 2)
- slc30a4 (solute carrier family 30 member 4)
- slc31a1 (solute carrier family 31 member 1)
- slc31a2 (solute carrier family 31 member 2)
- snx16 (sorting nexin 16)
- tmem106ba (transmembrane protein 106Ba)
- vamp7 (vesicle associated membrane protein 7)
- vopp1a (VOPP1 WW domain binding protein a)
- vopp1b (VOPP1 WW domain binding protein b)
- vps33a (VPS33A core subunit of CORVET and HOPS complexes)
- vps37ba (VPS37B subunit of ESCRT-I a)
- vps37d (VPS37D subunit of ESCRT-I)
- vps4b (vacuolar protein sorting 4 homolog B)

Further genes annotated to more specific terms (2):
hgs, sorl1

GO term: late endosome membrane
The lipid bilayer surrounding a late endosome.
Identifier: GO:0031902
Parent terms: is a endosome membrane; part of late endosome
Child terms with annotated genes: multivesicular body membrane (4); cytoplasmic side of late endosome membrane (5)
